# mir-95

Organism: Homo sapiens
Source: miEAA, miRBase Family precursor

microRNAs (4):
- hsa-mir-545
- hsa-mir-421
- hsa-mir-1264
- hsa-mir-95
